Galloway-Mowat syndrome 5
Mus musculus, Alliance of Genome Resources disease annotations

A Galloway-Mowat syndrome that has material basis in homozygous mutation in the TPRKB gene on chromosome 2p13.

Identifier: DOID:0080247
Synonyms: GAMOS5; TPRKB-RELATED DISORDER
Parent terms: is a Galloway-Mowat syndrome
Evidence codes: IEA electronic annotation

Associated genes (1):
- Tprkb (Tp53rk binding protein): implicated via orthology, IEA based on TPRKB (Hsa)
